Organism: Mus musculus
Source: miEAA, miRTarBase mature

microRNAs (14):
mmu-miR-297a-5p, mmu-miR-466i-5p, mmu-miR-297b-5p, mmu-miR-297c-5p, mmu-miR-511-3p, mmu-miR-466k, mmu-miR-142a-3p, mmu-miR-466l-5p, mmu-miR-466p-5p, mmu-miR-466e-5p, mmu-miR-466a-5p, mmu-miR-466d-5p, mmu-miR-1187, mmu-miR-1198-5p

microRNA set: Egfl6
